PD081755
Homo sapiens, Probes & Drugs

Targets (5):
- CCNB1 (cyclin B1): biochemical pActivity 5.97
- CCND1 (cyclin D1): biochemical pActivity 7.89
- CDK1 (cyclin dependent kinase 1): biochemical pActivity 5.97
- CDK4 (cyclin dependent kinase 4): biochemical pActivity 7.89
- FLT3 (fms related receptor tyrosine kinase 3): biochemical pActivity 9.22
